# TG(20:3n6/22:0/18:3(9Z,12Z,15Z))

Organism: Homo sapiens
Source: Harmonizome dataset HMDB Metabolites of Enzymes
Set type: metabolite
Association: protein-metabolite associations by manual literature curation
Measurement: association by literature curation

Genes (34):
APOA1, APOA4, APOA5, APOB, APOC3, APOE, CD36, CEL, CES1, CETP, CPT1A, CPT1B, CPT2, DGAT1, DGAT2, LIPA, LIPC, LIPE, LIPF, LIPG, LPL, MGLL, MOGAT1, MOGAT2, MOGAT3,
MTTP, P4HB, PLB1, PNLIP, PNLIPRP1, PNLIPRP2, PNPLA3, PNPLA4, SLC27A1

Link: http://www.hmdb.ca/metabolites/HMDB53718
